Organism: Homo sapiens
Source: Harmonizome dataset Pathway Commons Protein-Protein Interactions
Set type: interacting protein
Association: protein-protein associations from low-throughput or high-throughput protein-protein interaction data
Measurement: association by data aggregation

Genes (17):
MLLT1, TCF4, ELAVL1, MLLT6, SS18, CTNNB1, RGPD6, DOT1L, MLLT3, TRRAP, DISC1, SKP1, UBC, SMARCB1, NDEL1, AFF1, YEATS4

Gene list: MLLT10
myeloid/lymphoid or mixed-lineage leukemia (trithorax homolog, Drosophila); translocated to, 10. This gene encodes a transcription factor and has been identified as a partner gene involved in several chromosomal rearrangements resulting in various leukemias. Multiple transcript variants encoding different isoforms have been found for this gene. [provided by RefSeq, Sep 2010] (NCBI Entrez Gene Database, 8028)
Link: http://www.ncbi.nlm.nih.gov/gene/8028
